Organism: Saccharomyces cerevisiae S288C
Source: Gene Ontology annotations
Aspect: biological process
Evidence codes: IDA direct assay; IMP mutant phenotype

Genes annotated directly (1):
- TAE1 (N-terminal protein methyltransferase): involved in, IDA PMID:20481588; IMP PMID:20481588

GO term: N-terminal peptidyl-proline dimethylation
The methylation of the N-terminal proline of proteins to form the derivative N,N-dimethyl-L-proline.
Identifier: GO:0018016
Parent terms: is a N-terminal protein amino acid modification
